Relations of Homo sapiens MMP27 in curated interaction databases, through Pathway Commons

MMP27 interacts with TUBG1 (BioGRID) [PMID 23443559].